urea transmembrane transport
Bos taurus, Gene Ontology annotations

The process in which urea, the water-soluble compound H2N-CO-NH2, is transported from one side of a membrane to the other by means of some agent such as a transporter or pore.

Identifier: GO:0071918
Synonyms: urea membrane transport
Parent terms: is a urea transport; is a transmembrane transport
Aspect: biological process
Evidence codes: IBA biological aspect of ancestor; IDA direct assay; IEA electronic annotation

Genes annotated directly (5):
- AQP3 (aquaporin 3): involved in, IEA
- AQP7 (aquaporin 7): involved in, IEA
- AQP9 (aquaporin 9): involved in, IEA
- SLC14A1 (solute carrier family 14 member 1): involved in, IDA PMID:22733730; IEA; IBA
- SLC14A2 (solute carrier family 14 member 2): involved in, IEA; IBA
